Set: hsa-miR-409-5p
Species: Homo sapiens
Database: Enrichr library TargetScan microRNA 2017
Set type: predicted targets of a microRNA
Resource: http://www.targetscan.org/

Genes (1354):
XCL1, STAG2, ETV6, EXOSC5, RHOBTB1, LRTM2, NUDT16, EPS8L3, WFDC2, SNX18, MANSC1, CSPG5, TEAD1, GOLGA6L10, FTSJ1, STK35, CFAP418, SLC33A1, KLKB1, CD22, NAPB, TMEM169, ASTN2, ZNF333, TNFRSF9,
PABIR2, SOSTDC1, RSU1, ELMO2, XKRX, VPS26B, OTUD6B, PPARA, RPA1, JMJD6, KLHL36, TMEM71, SCN3A, BET1L, YAF2, AOX1, MMADHC, SIPA1L2, ATG13, MCC, DPPA4, FAM168B, UVSSA, TNRC6A, DIPK2B,
PPFIA1, KCNMA1, SRP9, HS2ST1, FIGNL2, RBMX, SASH1, MICOS10, GOSR1, VPS13C, ELL2, EIF4E3, C1orf52, RNF169, COX20, CHAC2, SUFU, INPP4A, DIP2B, TMBIM6, TOR1AIP1, IL2RA, MAP3K10, MACF1, RIOK2,
PSIP1, TRERF1, ARHGAP29, GPM6A, CPT1A, GGPS1, ARHGEF17, CALML4, NUFIP2, CREB1, PRR18, NFX1, TPD52, ZNF587, DESI1, RRP1B, GNG7, NETO1, SLC7A14, CTNS, OAS2, HAPLN4, USP37, CAV2, ACSM5,
CCDC6, ITCH, PTP4A1, PDE10A, FBXO21, ZBTB20, BTBD9, NTRK2, CYP2U1, ATP8A1, PTPN7, TBC1D8B, VSX2, FAM91A1, THUMPD2, TMEM186, CGGBP1, ZC3H6, NAA38, CHRAC1, GALC, ZNF557, ZFP14, GTF3C4, NRXN3,
TMC7, DCUN1D4, CD300E, SLC6A1, CUX1, EEA1, ATP6V1C2, FOXRED2, YY1AP1, OSBPL3, GPRIN3, TTC28, PKN2, SYNPR, HILPDA, PDAP1, FAM53B, TM4SF18, DENND4C, AIF1L, RGR, AAK1, CELSR3, DCLK3, FGF12,
NT5C1B, DRC8, STRN3, PAK2, COMMD3-BMI1, ALPK3, C9, PCDHB11, KMT5B, USP46, LEMD3, LINC01587, SLC35F3, ZNF93, NOTCH2, KCTD16, PTPA, MDM4, CSNK1A1L, NKX3-2, ONECUT2, IPO9, NHLRC3, SLC39A7, THRB,
MAVS, UTS2B, OPCML, POLR2K, AP2B1, RARRES2, SIN3A, P2RX1, RALGPS1, SLC35D1, MFSD6, ITGAV, PHF6, MYEF2, GABRG1, ZBTB8A, MAP3K2, SAMD12, ANKHD1, ZNF148, ABCB8, TANC2, RAB6A, CFLAR, RFX5,
PTDSS1, UCHL5, ZNF512B, FBXO36, TEP1, ODF2L, KRT12, GNAT1, ARHGAP19, SLAMF8, MYCL, FOXE1, TRIM25, AIDA, TBL1XR1, CNR1, UPF3A, MAML2, MTPN, PIGP, ZC3H12B, MYH10, ADAM10, ZBED11, HABP2,
ZBTB39, ERLIN2, SLC12A1, KLB, SLC41A2, ARFGAP3, KCNN3, ATP11B, SLC36A1, BMF, EARS2, LPAR1, PRR27, INSYN2A, GNS, LTBR, ACVR2B, MIF4GD, ALG10B, ST8SIA3, KLF3, DOCK4, PLAC4, FGF9, SLC11A2,
ENTPD1, ATXN3, ZNF805, AHCYL1, PTGS2, DCX, BICRAL, MICAL3, DBT, AK9, PITPNC1, PALM, RHOBTB2, SEC23IP, CPPED1, DNAJC3, PPARGC1A, CAMKK2, CPSF6, KREMEN1, HNRNPUL2, ZIC1, CREB3L2, KCTD12, SSH2,
ZIC3, ABAT, JADE1, SLC8A1, FECH, DGKE, EEIG2, GAB1, AKAP1, RNF38, C10orf105, SLC8A2, PRXL2B, OOSP2, SLC25A18, LETM2, MON2, SMU1, ANTXR2, SPATA6, ABLIM2, HHLA2, NYX, C20orf202, PKHD1,
LMLN, TMEM192, YTHDC1, EPHA5, SYT14, GABRB2, GRPEL1, PEG10, TMEM167A, ACTMAP, H2AZ2, SHC3, CLK2, ZNF879, TCF7L1, MINDY2, TMEM121B, OLFM1, ZFP82, SSR1, ITPRIP, XRCC2, DLG1, UBE2K, NT5DC3,
SLC12A2, TRPC6, WFDC9, ENO4, SOWAHD, GNAO1, WNK2, CALB1, ZBBX, TIFA, TMEM33, TNFAIP3, AMMECR1, HYCC1, TMF1, PTGES3, TUB, USP53, PEAK1, SEC24C, SMAD3, FGD2, EVI2A, COX19, CALN1,
PAX7, TMEM50A, SIK3, PARP3, SDC4, PTPRT, MRO, DDX5, MKRN1, RNF157, PNLIPRP3, RPAP3, NAV1, FBXO32, RTL8B, ENDOV, CLCN5, FBN2, DNM3, CLEC7A, MYORG, CCDC9B, SUSD5, ZNF614, DUSP4,
CNNM3, TMSB15A, IDE, WWTR1, CREB5, FAR1, EOGT, EIF4EBP2, SEPTIN9, DIO3, AMMECR1L, FGD3, PIGK, PAX9, CHD3, PRR34, HNRNPH1, TGFBR1, IL6ST, IKBKB, CASP2, ELFN2, GALNT1, REPS2, C2CD2,
SCN2B, CLN6, CNTN1, GALNT10, CBFA2T2, RSBN1, ZNF12, CLDN16, MLLT6, ADAMTS1, TMEM181, NBEA, CALCA, HAP1, RSPH3, ERC2, CYP1B1, FUT2, MRPS6, ZFP30, ATP7A, MC2R, GPAT4, MYO5A, FLI1,
SMIM43, TTR, KCTD15, RHPN2, PPP2CB, ADGRE2, MAPK1IP1L, AIRE, RHAG, MTDH, ACOT13, PEDS1-UBE2V1, ABCG2, CTBP1, VLDLR, ZNF696, HIC1, KIAA1328, CENPBD1P, ANKRD13C, TUBG2, TMEM130, EPB41L4B, C14orf119, ARHGAP26,
SOCS4, RAB3GAP2, ABHD17C, NOP10, ZEB2, TXNDC17, UQCR10, MASP1, TENM1, SLC45A2, PGPEP1, CACNG3, PRKAA1, AARSD1, HGF, EIF1, RASAL2, DIO2, RPP30, SYK, KIF7, NIBAN1, WDTC1, TMEM232, TBC1D15,
POU3F2, IRS2, DENND3, ELMOD1, GSE1, ITGB4, TOR1AIP2, OR3A2, POLR1D, DAAM2, MYLK, CAMK1D, FEN1, CPSF7, METAP1D, TRIM36, UBE2L3, SLC39A14, PRKAA2, VWA5B1, KMT2A, ZNF365, NR2C1, CARINH, UTP11,
MISO1, GOLGA6L9, SEL1L, PDXK, SLFN13, PKIG, SH3PXD2B, AFF3, LRATD1, C2CD4A, PI4K2B, MEIOC, RNF148, ALPK2, MARCKS, SMYD4, LGI2, NADK2, INSM1, LYN, SLC60A1, MYH11, ACSL6, SOX9, ZBTB5,
ZNF382, EFHC1, CYB561D1, RNF180, TRAF6, SEC16A, COL4A5, ZNF618, XAF1, PTGFR, GTF2H5, OSBP2, UNC5C, PALS1, SREK1IP1, SHROOM4, LIX1, NOTCH2NLA, ASPH, FAM162B, CCBE1, SYNGAP1, SLC22A17, DUS4L, PTGDR,
MMRN2, SCOC, NKTR, GNG12, TRIM13, VMA22, ZNF22-AS1, CD274, MYH15, ZNF33A, FUCA2, COL4A2, SPRED1, RBMS1, RAB14, MRTFB, GXYLT1, PLAGL1, CACNG8, SLC44A1, MIR1915HG, IL17A, HPSE2, SNX29, BMPR2,
TNFRSF10B, CLU, RELCH, VPS39, ANTXR1, CCDC121, LARGE1, RUFY3, CXCL9, TLX1, ACAP2, BCAT1, RFX7, PLXDC1, ACADSB, NEK7, SRRM4, CTDSPL2, CHM, ACAA2, SRSF11, PDSS2, POLR2J2, ANK3, JDP2,
SLC38A12, PAPSS1, RFX2, PHYHIPL, LRRTM3, LUZP1, NALF1, FMN1, EPB41L3, FLT1, AGO4, GPR26, TPD52L3, APBB2, GTF3C2, TAFA2, SPRY3, PARVA, TCF3, HBP1, CD47, KDM4D, SKI, FOXN3, USP9X,
NEXMIF, LRRC15, PLEKHG4B, STAP1, SNX27, SPOCK3, GPN3, ACSL5, KLC4, UBA5, SLC1A2, EXOC8, SGTB, PCDHB4, PPP1R21, CCDC85C, TRIM9, ADAMTS6, MMACHC, POLA1, TLCD3A, SLC25A21, TDRD6, C10orf67, PGP,
IKZF1, HOMER1, SRSF2, MAX, GJB3, RAB6C, RBMS2, GIMAP1, ZNF182, DCAF5, ADCY9, LPGAT1, NNT, COL19A1, FA2H, TAF5L, LNX2, ZMAT3, ZNF862, FZD3, ITPRIPL2, IGF1R, LNPK, SLC12A8, TRAF1,
LEPROTL1, KRT73, CELF1, DNAJC6, SLC35F6, CCDC146, NR2E1, NATD1, LSM14B, MFAP5, KLHL18, MTRNR2L7, VANGL1, SMAD2, ATG2B, HSBP1, KIAA1549, RIOX2, EML6, KCNAB1, NIN, ST6GALNAC3, GPI, MDFIC, PPP1R16B,
CTDNEP1, ARID4B, ZNF322, HYAL1, RAP2B, IFNAR1, GPR173, LIMD1, PSD3, PDE4A, ZNF831, LITAF, APPBP2, ST8SIA1, GLUD1, ATP9A, RPL32, PIK3C2A, ITPRID2, MAP3K7CL, PTP4A3, PFN2, TNPO2, FBXL20, SP3,
KPNA3, USP47, FUT4, TEF, GPR88, TSHZ3, ZNF526, KCNK1, KCNA1, BEST4, FGF5, APOD, TSC22D2, NCS1, GNGT1, PAICS, USP7, PSMD4, KIF1B, LAMTOR3, OLFM3, PHACTR3, CTSF, ST6GAL2, MRPL22,
ZNF608, SH3GLB1, CILK1, FBXO10, LUC7L2, PCDH20, VCPIP1, TXNDC15, EMC8, NAA30, BLOC1S5, SLC30A7, MRPL19, PLPP3, WDFY3, SLC26A1, AFF2, PAOX, HES2, CACNA2D2, PIK3C3, TEX28, CENPB, ARK2N, EFNB1,
KIF4B, MIP, SLC48A1, GNRHR, SEC61A1, HYDIN, CCDC141, CSNK1G1, NEMP2, RGS5, CALM1, FNTA, SH3RF3, SPRED2, KDM5A, FOXL2NB, RUFY2, TCEANC2, RRAGB, KLF12, SH3GL2, TMEM50B, CDS1, SLC14A1, WNK3,
ZDHHC9, RAB3IP, CD300LD-AS1, LAT2, YIPF6, ZNF33B, PLA2G3, SP100, GRIN2A, PSMC2, MED4, RABGEF1, CLP1, DIRAS3, ATOSB, PCDHB2, DYRK1A, CHST10, OSBPL8, LMAN1, TOX4, ADGRG4, VIPR1, PGBD5, ANXA5,
TMEM263, DOK6, INSR, KL, HERC6, SLC26A11, ZNF737, VASH2, AKIRIN2, MEAK7, TMEM201, SPAG6, SORBS1, PSD4, CCDC68, PHLDA3, IL6R, ACTG1, SPHKAP, ZNF37A, DGAT1, RBBP9, PRR11, ATP2A2, TPR,
MBNL1, IFT38, NRK, EIF5, PRDM2, FAM167A, TGOLN2, GSTCD, PTPN14, CTNNBIP1, HMGN4, LINC03122, GLIS3, NUP43, MCHR2, SEMA4D, TMC5, LRP8, ALG13, PDHA1, BBS7, SON, PGAP1, CLEC3A, TCHHL1,
MIS18A, RSL24D1, CCNJL, SPRY4, PTCH1, ARHGAP5, TULP4, TMEM154, BACE2, ABCA9, MAP4, POGLUT3, PIGX, PPP2R3A, PDE11A, CCNT2, RPH3A, WWC2, FLCN, KIF4A, MOB1B, IRF6, PDE12, FSD1L, MRTFA,
CDCA2, INO80D, REXO1, CSMD3, EP400, TMEM185B, CYB5D1, SMIM19, TMEM43, LARP4B, UACA, ZNF648, MAPK1, GNG4, GABRP, AFF1, ZDHHC3, TET3, SAMD4A, ZNF18, CCL11, ZDHHC17, GNB1, STRBP, NDUFAF5,
EDA2R, ZBTB46, GPR137C, PNMA8A, C12orf76, TRA2B, PDPN, KIF20B, SYBU, RASL12, NFE2L1, CORO6, CHST3, TBCEL, SEPTIN6, NOS1AP, CD79A, EFNB2, PHACTR2, CREBZF, EPHA4, HMBS, KXD1, IYD, INPP5D,
NUCKS1, QSER1, ZNF780B, ZNF704, HMGN2, RNASE13, SIRAL2, SANBR, PUM1, DCLK2, C6orf132, RAB33B, EXTL2, SSX2IP, SEMG1, RUNDC1, ATP6V1C1, VTI1A, MAGOHB, BMI1, VAT1L, VCAN, PATL1, ARHGEF9, ALDH8A1,
STN1, FGF2, CADPS, MSX2, POC1B, SYT9, ASB15, C10orf88, FGA, MCF2, EDNRB, UCK2, OLFML2B, THBD, SLITRK4, CHCHD2, PPFIBP1, KRAS, SLC26A7, PANX1, ABCD2, SPTBN2, PDE4D, TNNI1, NUP98,
AFAP1, UBQLN4, SMC1A, PHF21A, WNT2, TUBD1, USP24, CHST15, ACTC1, SRSF8, CC2D1B, MRPS10, FAM163A, BCLAF3, BAZ2B, SLC2A13, TMCO1, BCAP29, PDK3, CCDC91, DYDC2, CRTAM, PLEKHA7, CASC3, YOD1,
GNAI1, CCDC88A, TMPRSS11BNL, DGKG, CLEC5A, NFKBIE, UBE2V1, UBL3, MAFB, DCBLD2, HES6, A1CF, PTK7, ACTBL2, KIF13B, EXD1, VAMP2, RAB18, CLMN, GRM6, C1orf74, WDR26, GNG2, UHMK1, CSPG4,
RGS6, HEG1, PPP4R3B, ZNF384, SLC22A23, ELOF1, SETD4, ZNF197, PLEKHH2, CUX2, ARFIP2, ACBD7, MKLN1, CPD, THAP9, CNTN4, CDK6, CAST, GPAT3, MCTP2, TRPC1, PAG1, DYRK2, SLC22A15, GPD1,
STAU2, KANSL1L, LYSMD3, GMFB, SERF2, ITSN2, IGSF23, ALPK1, ZNF721, KCNG4, ETV1, SOX11, PFKFB2, SUSD4, BEND4, NIT1, PRMT2, BIVM, KLHL15, HLA-DMB, SGO1, FBXL16, SLC23A1, AQP10, MMAA,
PTCD3, ERC1, SPECC1L, HBS1L, TBC1D1, KLC2, UBXN7, MOSPD2, GLUD2, TBX18, PDE6D, AQP1, ASB4, CCDC186, TBC1D2, SEC22A, SLC25A23, AGO1, LRRN4CL, LRP3, DNAH17, MBNL3, TTF2, OLIG1, ILF3,
ENAH, ZNF682, PSMF1, HSPA4L, RAPGEF3, RGS9BP, OLFML2A, EIF2AK1, P2RX6, ZNF268, DSC2, LRCH2, ADCY6, CLYBL, KIT, ARHGEF6, ZNF652, NPAS2, SLC1A3, TMCC1, UBE2E2, BRWD1, KPNA1, PLA2G12A, TRAK1,
SLC35E1, RIMKLB, BCL9L, RAB3B, ANAPC16, TRIM58, TGFB2, NR1D2, CPM, CAMTA1, CYP2S1, APLP2, RAB5C, GRAMD1C, RND3, PPIL6, APOF, GRHL1, YIPF1, F8A1, PPP2R5E, ARHGEF37, PTCHD1, NRXN1, RPGRIP1L,
LIMD2, ZNF417, EYS, BTBD1, KCMF1, ZCCHC18, BSPRY, MEF2D, CNOT6L, NAGA, LRRC57, PCLO, ACVR2A, SLC35B4, SAMD4B, XK, NUDCD1, CDV3, ETNK1, PARD3B, HDAC2, DDIT4L, ST3GAL1, FRS2, NAIP,
RABEP1, DCAF10, SLC12A7, SLC24A2, SEC63, PRICKLE2, YTHDF3, ZXDC, SERINC5, SLC5A3, TRPS1, PMP2, MYO5B, BPI, CXADR, GABBR2, ACACA, CCDC117, SLCO1A2, CCND3, UBE2J1, ANKRD52, PBLD, RNF113B, TLK1,
IRF8, SC5D, SMAD4, RNF139, ZMIZ1, TDO2, ZBTB41, DGKI, ACAT1, NFE2L3, CELF5, CASP14, MDM2, ARID3B, C6orf89, OPRL1, ZNF623, UBQLN2, SIDT1, KLHL24, CASKIN2, COG6, WDR72, ARSJ, PRDM16,
KIF15, SEC14L4, NKX3-1, RC3H1, FNDC3B, TMX4, C4orf46, MPC1, SLC13A3, OTULINL, ZNF57, DLGAP2, SEPTIN3, LRRC17, TFPI, ICA1L, TENT5C, GNL3L, DLST, FOCAD, CHL1, TOX, DPY19L3, PLAA, PHF8,
PPP1R2, SYT11, PKIB, PDK1, TMEM215, USP18, ZNF445, LSG1, ELK4, FDXR, ACTR2, TNRC6B, PDGFRA, IFIT2, PCDH17, CYGB, SNX20, SSTR1, GAS7, MEGF10, GCSAM, MAP2K5, CBLN2, ZNF780A, BCAN,
NETO2, DDX18, SGMS2, NXPE3, FYB2, TRIB2, ATP6V0A2, MYOM3, VAMP4, WDR37, ASH2L, CLEC16A, ING5, CEP120, AK4, GYPE, ZNF80, DPYSL2, SETX, TMEM64, RBM27, BCL6B, ZNF432, PLD1, PRDX2,
ART1, RGS7BP, RRP15, PURG, HIPK2, ZBTB34, PDIK1L, STRIP2, ZDHHC21, IQCJ, ZFP90, IDS, LCOR, LYPD6, KIAA1217, SPSB1, CLEC4E, AP3M2, SRPK1, PGM3, CLCA2, GOLGA1, TSSK1B, MEGF11, MTCL3,
CCT5, CBX4, KDM7A, LPIN2
